Organism: Caenorhabditis elegans
Source: Alliance of Genome Resources curated wild-type expression

Genes expressed here (37):
- mes-3 (Polycomb protein mes-3): (Nematoda Life Stage, immunohistochemistry) PMID:11729149
- par-2 (RING-type domain-containing protein): (Nematoda Life Stage, immunohistochemistry) PMID:8898221
- pal-1 (Homeobox protein pal-1): (Nematoda Life Stage, immunohistochemistry) PMID:8861906; (Nematoda Life Stage, RNA in situ) PMID:8861906
- nos-3 (Nanos-type domain-containing protein): (Nematoda Life Stage, immunohistochemistry) PMID:10508609
- nhr-2 (Nuclear hormone receptor family member nhr-2): (Nematoda Life Stage, immunohistochemistry) PMID:9133437
- mex-3 (Growth-regulating factor;K Homology domain-containing protein): (Nematoda Life Stage, immunohistochemistry) PMID:8861905; (Nematoda Life Stage, immunohistochemistry) PMID:9367437
- mip-2 (HTH OST-type domain-containing protein): (Nematoda Life Stage, expression assay) PMID:34223818
- pos-1 (RNA-binding protein pos-1): (Nematoda Life Stage, immunohistochemistry) PMID:9834181; (Nematoda Life Stage, RNA in situ) PMID:9834181
- sun-1 (Sun domain-containing protein 1): (Nematoda Life Stage, immunohistochemistry) PMID:15100407
- klp-16 (Kinesin motor domain-containing protein): (Nematoda Life Stage, RNA in situ) PMID:10722848
- par-6 (Partitioning defective protein 6): (Nematoda Life Stage, immunohistochemistry) PMID:9834192
- plp-1 (Transcriptional activator plp-1): (Nematoda Life Stage, immunohistochemistry) PMID:19084000
- sld-2 (Ribosome biogenesis protein NOP53): (Nematoda Life Stage, immunohistochemistry) PMID:33320862; (Nematoda Life Stage, in situ reporter) PMID:33320862
- mip-1 (HTH OST-type domain-containing protein): (Nematoda Life Stage, expression assay) PMID:34223818
- skn-1 (BZIP domain-containing protein;Protein skinhead-1): (Nematoda Life Stage, immunohistochemistry) PMID:8348611
- wrm-1 (Armadillo repeat-containing protein wrm-1): (Nematoda Life Stage, in situ reporter) PMID:16077004
- mex-1 (C3H1-type domain-containing protein): (Nematoda Life Stage, immunohistochemistry) PMID:9043088; (Nematoda Life Stage, RNA in situ) PMID:9043088
- tres-1 (Treslin STD domain-containing protein): (Nematoda Life Stage, in situ reporter) PMID:33320862
- inx-3 (Innexin-3): (Nematoda Life Stage, immunohistochemistry) PMID:12679112
- gld-1 (Female germline-specific tumor suppressor gld-1): (Nematoda Life Stage, RNA in situ) PMID:8948583; (Nematoda Life Stage, immunohistochemistry) PMID:8948583
- ooc-5 (Torsin-like protein): (Nematoda Life Stage, immunohistochemistry) PMID:11714689
- heri-1 (Chromo domain-containing protein): (Nematoda Life Stage, expression assay) PMID:30389807
- spn-4 (RRM domain-containing protein): (Nematoda Life Stage, immunohistochemistry) PMID:12702662; (Nematoda Life Stage, RNA in situ) PMID:12702662
- meg-1 (Protein meg-1): (Nematoda Life Stage, immunohistochemistry) PMID:18202375
- znfx-1 (NFX1-type zinc finger-containing protein 1 homolog): (Nematoda Life Stage, expression assay) PMID:29769721
- par-1 (Serine/threonine-protein kinase par-1): (Nematoda Life Stage, immunohistochemistry) PMID:7758115
- ftt-2 (14-3-3 domain-containing protein;14-3-3-like protein 2): (Nematoda Life Stage, RNA in situ) PMID:9171285
- mrg-1 (Mortality factor related protein 1): (Nematoda Life Stage, immunohistochemistry) PMID:17215300
- mes-1 (Protein mes-1): (Nematoda Life Stage, immunohistochemistry) PMID:11003841
- pie-1 (Pharynx and intestine in excess protein 1): (Nematoda Life Stage, immunohistochemistry) PMID:8751440; (Nematoda Life Stage, immunohistochemistry) PMID:9705228; 1 more
- cyb-3 (G2/mitotic-specific cyclin-B3): (2-cell embryo Ce, immunohistochemistry) PMID:32550359; (4-cell embryo Ce, immunohistochemistry) PMID:32550359
- oma-1 (CCCH-type zinc finger protein oma-1): (Nematoda Life Stage, in situ reporter) PMID:12781695
- scc-1 (Sister chromatid cohesion protein 1): (Nematoda Life Stage, immunohistochemistry) PMID:12808038
- apx-1 (Anterior pharynx in excess protein 1;Delta-like protein;EGF-like domain-containing protein): (Nematoda Life Stage, immunohistochemistry) PMID:8674418; (Nematoda Life Stage, RNA in situ) PMID:8674418
- wago-4 (Argonaute protein wago-4): (Nematoda Life Stage, expression assay) PMID:29769721
- vha-6 (V-type proton ATPase 116 kDa subunit a 3): (Nematoda Life Stage, immunohistochemistry) PMID:11441002
- gpa-16 (Guanine nucleotide-binding protein alpha-16 subunit): (4-cell embryo Ce, immunohistochemistry) PMID:16162648; (Nematoda Life Stage, RNA in situ) PMID:12702662

Structure: Psub2
embryonic founder cell
Identifier: WBbt:0006873
Parent terms: is a germline blastomere
